# Legius syndrome

Organism: Homo sapiens
Source: Enrichr library Rare Diseases AutoRIF Gene Lists
Set type: genes associated with a disease
Resource: https://amp.pharm.mssm.edu/geneshot/

Genes (40):
A2ML1, ABO, ANG, BRAF, BTK, CBL, FGFR3, GAL, GNAQ, HGF, HRAS, KIT, KITLG, KRAS, LGALS1, LZTR1, MTOR, NF1, NF2, NRAS, PICALM, PMS2, PTPN11, RAF1, RASA2,
RHEB, RIT1, RRAS, SHOC2, SLC38A1, SOS2, SPRED1, SPRED2, SPRED3, SPRY1, SPRY2, SPRY3, SPRY4, SRI, VASP
